Set: TG(20:2n6/22:1(13Z)/22:5(4Z,7Z,10Z,13Z,16Z))
Species: Homo sapiens
Database: Harmonizome dataset HMDB Metabolites of Enzymes
Link: http://www.hmdb.ca/metabolites/HMDB53438
Set type: metabolite
Association: protein-metabolite associations by manual literature curation
Measurement: association by literature curation

Genes (34):
APOA1 APOA4 APOA5 APOB APOC3 APOE CD36 CEL CES1 CETP CPT1A CPT1B CPT2 DGAT1 DGAT2 LIPA LIPC LIPE LIPF LIPG LPL MGLL MOGAT1 MOGAT2 MOGAT3
MTTP P4HB PLB1 PNLIP PNLIPRP1 PNLIPRP2 PNPLA3 PNPLA4 SLC27A1
